classic galactosemia
Homo sapiens, Rat Genome Database disease ontology annotations

A galactosemia that has material basis in homozygous or compound heterozygous mutation in the GALT gene on chromosome 9p13.3.

Identifier: DOID:0111459
Synonyms: classic galactosemias; GALAC1; galactose 1 phosphate uridyltransferase deficiency; galactose 1 phosphate uridyl transferase deficiency disease; galactose 1 phosphate uridylyltransferase deficiency; galactosemia I
Parent terms: is a autosomal recessive disease; is a galactosemia
Evidence codes: IAGP association of genotype and phenotype; ISO sequence orthology

Genes annotated directly (1):
- GALT (galactose-1-phosphate uridylyltransferase): IAGP from ClinVar; IAGP from OMIM; IAGP from ClinVar PMID:10037750; 9 more | treatment, ISO PMID:41239942
